# CREM (cAMP responsive element modulator)

Organism: Homo sapiens
Source: ChEA3 tissue library, retina
Content: genes co-expressed with the factor in samples of this tissue

Co-expressed genes (300):
GPR146, TSTD1, FBXO16, EMC3, MORN5, FHIT, ZMYND12, CLDN10, FAM124A, NDUFB5, TMEM167B, ETFRF1, DYRK4, IL17D, CISD1, ANKRD37, TOMM7, CISD2, RASAL1, CIMAP3, GOLPH3L, CYSTM1, UMAD1, APOC1, MTIF3,
HSD17B3, OR7E14P, SERPINB1, PLPP6, CFAP36, UQCRB, VRK3, MRPL57, SNX25, SPI1, LGALS12, ST6GALNAC2, ANAPC16, IQUB, CREG1, CPA2, MRPL40, LMCD1, NMNAT3, LEPROTL1, MRPS28, ATG4C, PHYHD1, BCO1, STARD10,
PACRG, NAALADL1, SLC5A5, CCDC121, SLC7A2, ASAH1, RNLS, BTD, FAM120AOS, M1AP, DNAJB9, SLC13A2, KCNQ1, HRH2, TMEM229B, PIGH, SERPINA1, COQ10A, HNF4A, VPREB3, KCNJ8, COX17, TMEM60, SELENOK, SLC39A12,
YIPF7, TTR, RAB4A, ADPRH, SELENOW, ST3GAL5, GARIN5A, TMA7, TMEM14A, IFT22, STOX1, SAP18, CRYL1, OSBPL1A, SLC9B2, SLC38A11, CDH19, SLC44A3, PHYH, DPCD, EBAG9, ARV1, ENPP4, GSTM4, OSCP1,
CLCNKB, COX4I2, BCL6, EMC9, VILL, DCTN6, OXA1L, WFDC1, CFI, TMEM176B, NDUFA8, LRRC73, SERGEF, WNT6, DMRTC1B, RLN2, CDC26, AQP11, MPC1, TRAV17, KYAT1, PPP1R13B, PLA2G5, RRAGD, B3GNT7,
TEX11, SLC22A8, LRAT, RP11-240B13.2, SENP8, PLAAT5, CFAP90, PGCKA1, TMEM86A, LIPG, EMC7, PRKCQ, PDLIM3, FANK1, MRPL42P3, RP11-448N3.1, TVP23B, OR7E29P, IFNGR1, PLA1A, TMEM38A, IGHV1-46, RNF150, TECR, SLC44A4,
FAM174B, ADSS1, LYSET, COPS4, SORBS2, VWA5A, CLTRN, NDUFB2, PPARGC1A, ADIPOR1, JAGN1, VEGFB, RHCE, SLC38A3, PRXL2A, WBP2, FMO4, MERTK, ERG28, CNDP1, AK8, GSTA8P, PPP1R7, KATNA1, SLC22A6,
NCCRP1, ERMN, CPT2, PLGRKT, MT-ND3, NDUFB3, CERS4, TMEM9B, MISO1, RP11-260N14.1, ABHD14A, LYRM9, GNA14, GDF11, AC006538.4, NUDT12, CYB5R2, NINJ2, SESN3, TZMP1, FN3K, IFTAP, TMCO1, HORMAD2, NDUFA3,
COG2, CYP39A1, MYH14, FAM53B, DPH3, POLR3GL, WASHC3, TMBIM4, ACSL1, SPCS1, FAM13A, GRAP, COX14, LMBRD1, MPV17, FLVCR2, NPFFR1, DENND1C, TMEM210, SERPINB9, TMEM59, FBP2, CLYBL, SH3BGR, SLC45A4,
CMPK2, CTBS, TOR1AIP1, NUDT2, CD79B, ADRA2C, MFAP3L, CFAP184, RP11-344H11.5, BHLHE41, LAMTOR5, RNF181, IQCK, C1GALT1, EPB41L4B, MTND2P28, ATP13A4, IGHV3-66, SGK1, FBXO36, KCNJ13, RHBDD2, CHCHD5, NDUFA2, PCP4,
ACP5, FRZB, MAL, ZDHHC4, IL34, POLR1D, FAM149A, PTP4A3, ING2, PEX11A, NFU1, RP11-1081L13.5, IFT46, STARD7, ATPAF1, SMIM19, GGA2, HSD17B8, FGFR2, RP11-505K9.4, SELENBP1, TAX1BP1, LYRM1, GEMIN8P4, CHDH,
TAF12, RAB38, PLBD1, SLC2A3, CHKA, BHLHE40, OC90, MT-ND6, POMZP3, LYN, IGKV1-9, RP11-2C24.5, COX7B, PIGP, SLC24A5, CSPG5, UQCRH, HBZ, SLC13A3, MLYCD, TMEM50B, MORN2, GAGE12B, RARS2, MAOB
